GO term: circadian regulation of translation
Species: Gallus gallus
Database: Gene Ontology annotations
Description: Any process that modulates the frequency, rate or extent of mRNA translation with a regularity of approximately 24 hours.
Identifier: GO:0097167
Synonyms: regulation of mRNA translation in response to circadian clock
Parent terms: is a regulation of translation; is a circadian rhythm
Aspect: biological process
Evidence codes: IEA electronic annotation

Genes annotated directly (1):
- HNRNPD (heterogeneous nuclear ribonucleoprotein D): involved in, IEA
